CTCF (CCCTC-binding factor) (part 16 of 18)
Homo sapiens, GTRD 20.06

Method: at least one ChIP-seq meta-cluster of the factor in the promoter, -1000 to +100 bp from the transcription start site

Bound genes, continued:
RNA5SP297, RNA5SP298, RNA5SP300, RNA5SP301, RNA5SP302, RNA5SP303, RNA5SP304, RNA5SP305, RNA5SP306, RNA5SP309, RNA5SP31, RNA5SP319, RNA5SP321, RNA5SP322, RNA5SP323, RNA5SP324, RNA5SP325, RNA5SP326, RNA5SP327, RNA5SP328, RNA5SP329, RNA5SP33, RNA5SP330, RNA5SP332, RNA5SP334,
RNA5SP335, RNA5SP336, RNA5SP337, RNA5SP339, RNA5SP34, RNA5SP341, RNA5SP342, RNA5SP344, RNA5SP346, RNA5SP347, RNA5SP35, RNA5SP350, RNA5SP351, RNA5SP352, RNA5SP353, RNA5SP354, RNA5SP357, RNA5SP358, RNA5SP359, RNA5SP36, RNA5SP360, RNA5SP362, RNA5SP363, RNA5SP364, RNA5SP365,
RNA5SP368, RNA5SP372, RNA5SP373, RNA5SP375, RNA5SP378, RNA5SP379, RNA5SP38, RNA5SP380, RNA5SP382, RNA5SP383, RNA5SP384, RNA5SP385, RNA5SP387, RNA5SP39, RNA5SP390, RNA5SP391, RNA5SP392, RNA5SP393, RNA5SP394, RNA5SP395, RNA5SP396, RNA5SP397, RNA5SP399, RNA5SP40, RNA5SP400,
RNA5SP403, RNA5SP405, RNA5SP406, RNA5SP407, RNA5SP408, RNA5SP41, RNA5SP415, RNA5SP416, RNA5SP417, RNA5SP418, RNA5SP42, RNA5SP421, RNA5SP422, RNA5SP423, RNA5SP424, RNA5SP425, RNA5SP429, RNA5SP43, RNA5SP430, RNA5SP432, RNA5SP433, RNA5SP434, RNA5SP435, RNA5SP436, RNA5SP44,
RNA5SP440, RNA5SP441, RNA5SP442, RNA5SP443, RNA5SP445, RNA5SP447, RNA5SP448, RNA5SP45, RNA5SP451, RNA5SP452, RNA5SP453, RNA5SP455, RNA5SP456, RNA5SP459, RNA5SP46, RNA5SP460, RNA5SP466, RNA5SP467, RNA5SP47, RNA5SP470, RNA5SP471, RNA5SP472, RNA5SP475, RNA5SP478, RNA5SP479,
RNA5SP48, RNA5SP481, RNA5SP482, RNA5SP483, RNA5SP486, RNA5SP487, RNA5SP488, RNA5SP490, RNA5SP491, RNA5SP492, RNA5SP493, RNA5SP494, RNA5SP50, RNA5SP500, RNA5SP501, RNA5SP502, RNA5SP503, RNA5SP506, RNA5SP508, RNA5SP51, RNA5SP512, RNA5SP513, RNA5SP527, RNA5SP528, RNA5SP530,
RNA5SP531, RNA5SP532, RNA5SP535, RNA5SP55, RNA5SP56, RNA5SP60, RNA5SP64, RNA5SP65, RNA5SP68, RNA5SP69, RNA5SP70, RNA5SP74, RNA5SP75, RNA5SP77, RNA5SP80, RNA5SP82, RNA5SP85, RNA5SP88, RNA5SP89, RNA5SP90, RNA5SP91, RNA5SP92, RNA5SP93, RNA5SP94, RNA5SP95,
RNA5SP96, RNA5SP97, RNASE1, RNASE11, RNASE11-AS1, RNASE12, RNASE13, RNASE4, RNASE6, RNASE8, RNASEH1, RNASEH1-DT, RNASEH1P2, RNASEH2A, RNASEH2B, RNASEH2C, RNASEK, RNASEK-C17orf49, RNASEL, RNASET2, RND1, RND2, RND3, RNF10, RNF103,
RNF103-CHMP3, RNF11, RNF111, RNF112, RNF113A, RNF114, RNF115, RNF121, RNF122, RNF123, RNF125, RNF126, RNF126P1, RNF128, RNF13, RNF130, RNF133, RNF135, RNF138, RNF138P2, RNF139, RNF139-DT, RNF14, RNF141, RNF144A,
RNF144B, RNF145, RNF146, RNF148, RNF149, RNF14P2, RNF14P3, RNF150, RNF151, RNF152, RNF157, RNF157-AS1, RNF166, RNF167, RNF168, RNF169, RNF17, RNF170, RNF175, RNF180, RNF181, RNF182, RNF183, RNF185, RNF186,
RNF187, RNF19A, RNF19B, RNF2, RNF20, RNF207, RNF208, RNF212, RNF212-DT, RNF212B, RNF213, RNF213-AS1, RNF214, RNF215, RNF216, RNF216-IT1, RNF216P1, RNF217, RNF217-AS1, RNF220, RNF222, RNF223, RNF224, RNF225, RNF227,
RNF24, RNF25, RNF26, RNF31, RNF32, RNF32-AS1, RNF32-DT, RNF34, RNF38, RNF39, RNF4, RNF40, RNF41, RNF43, RNF44, RNF5, RNF6, RNF7, RNF8, RNFT1, RNFT1-DT, RNFT2, RNGTT, RNGTTP1, RNH1,
RNLS, RNMT, RNPC3, RNPC3-DT, RNPEP, RNPEPL1, RNPS1, RNU1-1, RNU1-100P, RNU1-103P, RNU1-104P, RNU1-105P, RNU1-108P, RNU1-109P, RNU1-114P, RNU1-124P, RNU1-129P, RNU1-132P, RNU1-134P, RNU1-136P, RNU1-138P, RNU1-140P, RNU1-141P, RNU1-148P, RNU1-149P,
RNU1-14P, RNU1-151P, RNU1-154P, RNU1-155P, RNU1-15P, RNU1-18P, RNU1-19P, RNU1-2, RNU1-20P, RNU1-21P, RNU1-23P, RNU1-24P, RNU1-29P, RNU1-31P, RNU1-32P, RNU1-33P, RNU1-36P, RNU1-38P, RNU1-39P, RNU1-44P, RNU1-47P, RNU1-52P, RNU1-54P, RNU1-55P, RNU1-56P,
RNU1-58P, RNU1-5P, RNU1-62P, RNU1-63P, RNU1-6P, RNU1-70P, RNU1-72P, RNU1-75P, RNU1-76P, RNU1-77P, RNU1-82P, RNU1-8P, RNU1-91P, RNU1-94P, RNU1-96P, RNU1-98P, RNU105C, RNU11, RNU11-2P, RNU11-4P, RNU11-5P, RNU11-6P, RNU12, RNU12-2P, RNU2-10P,
RNU2-15P, RNU2-16P, RNU2-17P, RNU2-19P, RNU2-2, RNU2-20P, RNU2-23P, RNU2-24P, RNU2-27P, RNU2-28P, RNU2-29P, RNU2-30P, RNU2-32P, RNU2-35P, RNU2-37P, RNU2-3P, RNU2-40P, RNU2-42P, RNU2-43P, RNU2-45P, RNU2-48P, RNU2-4P, RNU2-51P, RNU2-52P, RNU2-54P,
RNU2-58P, RNU2-59P, RNU2-60P, RNU2-62P, RNU2-63P, RNU2-64P, RNU2-66P, RNU2-6P, RNU2-70P, RNU4-1, RNU4-10P, RNU4-11P, RNU4-12P, RNU4-15P, RNU4-18P, RNU4-2, RNU4-20P, RNU4-21P, RNU4-24P, RNU4-26P, RNU4-29P, RNU4-30P, RNU4-32P, RNU4-34P, RNU4-38P,
RNU4-39P, RNU4-40P, RNU4-41P, RNU4-44P, RNU4-46P, RNU4-47P, RNU4-48P, RNU4-50P, RNU4-51P, RNU4-53P, RNU4-54P, RNU4-55P, RNU4-57P, RNU4-60P, RNU4-61P, RNU4-63P, RNU4-67P, RNU4-68P, RNU4-69P, RNU4-72P, RNU4-73P, RNU4-74P, RNU4-76P, RNU4-77P, RNU4-78P,
RNU4-80P, RNU4-83P, RNU4-84P, RNU4-86P, RNU4-88P, RNU4-89P, RNU4-90P, RNU4-91P, RNU4-9P, RNU4ATAC, RNU4ATAC11P, RNU4ATAC12P, RNU4ATAC14P, RNU4ATAC15P, RNU4ATAC16P, RNU4ATAC17P, RNU4ATAC18P, RNU4ATAC2P, RNU4ATAC3P, RNU4ATAC4P, RNU4ATAC7P, RNU4ATAC8P, RNU4ATAC9P, RNU5A-1, RNU5A-4P,
RNU5A-7P, RNU5A-8P, RNU5B-1, RNU5D-1, RNU5E-1, RNU5E-10P, RNU5E-4P, RNU5E-6P, RNU5E-7P, RNU5F-1, RNU5F-2P, RNU5F-7P, RNU5F-8P, RNU6-1, RNU6-1005P, RNU6-1006P, RNU6-1007P, RNU6-1008P, RNU6-1009P, RNU6-100P, RNU6-1010P, RNU6-1012P, RNU6-1013P, RNU6-1015P, RNU6-1016P,
RNU6-1018P, RNU6-1019P, RNU6-101P, RNU6-1023P, RNU6-1024P, RNU6-1026P, RNU6-1028P, RNU6-1032P, RNU6-1035P, RNU6-1036P, RNU6-1038P, RNU6-1039P, RNU6-103P, RNU6-1042P, RNU6-1045P, RNU6-1046P, RNU6-1047P, RNU6-1050P, RNU6-1051P, RNU6-1053P, RNU6-1055P, RNU6-1057P, RNU6-105P, RNU6-1060P, RNU6-1061P,
RNU6-1062P, RNU6-1066P, RNU6-1067P, RNU6-1068P, RNU6-106P, RNU6-1072P, RNU6-1073P, RNU6-1078P, RNU6-107P, RNU6-1082P, RNU6-1084P, RNU6-1088P, RNU6-108P, RNU6-1090P, RNU6-1093P, RNU6-1094P, RNU6-1095P, RNU6-1097P, RNU6-1099P, RNU6-1101P, RNU6-1102P, RNU6-1104P, RNU6-1105P, RNU6-1106P, RNU6-1107P,
RNU6-1108P, RNU6-1109P, RNU6-1110P, RNU6-1113P, RNU6-1114P, RNU6-1115P, RNU6-1116P, RNU6-1117P, RNU6-111P, RNU6-1120P, RNU6-1123P, RNU6-1125P, RNU6-1126P, RNU6-1127P, RNU6-1128P, RNU6-1129P, RNU6-112P, RNU6-1135P, RNU6-1136P, RNU6-1137P, RNU6-1138P, RNU6-1141P, RNU6-1143P, RNU6-1145P, RNU6-1148P,
RNU6-1149P, RNU6-114P, RNU6-1152P, RNU6-1155P, RNU6-1160P, RNU6-1161P, RNU6-1162P, RNU6-1167P, RNU6-1170P, RNU6-1172P, RNU6-1174P, RNU6-1176P, RNU6-1177P, RNU6-1178P, RNU6-117P, RNU6-1184P, RNU6-1186P, RNU6-1187P, RNU6-1189P, RNU6-118P, RNU6-1190P, RNU6-1197P, RNU6-1198P, RNU6-119P, RNU6-1200P,
RNU6-1203P, RNU6-1204P, RNU6-1206P, RNU6-1209P, RNU6-120P, RNU6-1211P, RNU6-1212P, RNU6-1213P, RNU6-1214P, RNU6-1215P, RNU6-1216P, RNU6-1219P, RNU6-121P, RNU6-1220P, RNU6-1227P, RNU6-1228P, RNU6-1229P, RNU6-1231P, RNU6-1232P, RNU6-1233P, RNU6-1234P, RNU6-1236P, RNU6-1238P, RNU6-123P, RNU6-1240P,
RNU6-1242P, RNU6-1243P, RNU6-1244P, RNU6-1246P, RNU6-1247P, RNU6-1249P, RNU6-1250P, RNU6-1251P, RNU6-1256P, RNU6-1257P, RNU6-1262P, RNU6-1264P, RNU6-1265P, RNU6-1266P, RNU6-1267P, RNU6-1270P, RNU6-1271P, RNU6-1272P, RNU6-1273P, RNU6-1274P, RNU6-1275P, RNU6-1276P, RNU6-1277P, RNU6-1278P, RNU6-1279P,
RNU6-1280P, RNU6-1284P, RNU6-1285P, RNU6-1287P, RNU6-1289P, RNU6-1290P, RNU6-1296P, RNU6-1297P, RNU6-1299P, RNU6-129P, RNU6-12P, RNU6-1300P, RNU6-1301P, RNU6-1303P, RNU6-1306P, RNU6-1307P, RNU6-1308P, RNU6-1309P, RNU6-1311P, RNU6-1315P, RNU6-1317P, RNU6-1318P, RNU6-1322P, RNU6-1327P, RNU6-1329P,
RNU6-132P, RNU6-1330P, RNU6-1331P, RNU6-1332P, RNU6-1337P, RNU6-1338P, RNU6-1339P, RNU6-1340P, RNU6-137P, RNU6-138P, RNU6-139P, RNU6-13P, RNU6-140P, RNU6-142P, RNU6-143P, RNU6-144P, RNU6-147P, RNU6-148P, RNU6-150P, RNU6-151P, RNU6-152P, RNU6-158P, RNU6-15P, RNU6-160P, RNU6-161P,
RNU6-163P, RNU6-166P, RNU6-167P, RNU6-168P, RNU6-169P, RNU6-16P, RNU6-170P, RNU6-171P, RNU6-172P, RNU6-176P, RNU6-178P, RNU6-179P, RNU6-181P, RNU6-182P, RNU6-185P, RNU6-187P, RNU6-189P, RNU6-190P, RNU6-191P, RNU6-193P, RNU6-194P, RNU6-196P, RNU6-197P, RNU6-198P, RNU6-199P,
RNU6-19P, RNU6-2, RNU6-200P, RNU6-204P, RNU6-205P, RNU6-20P, RNU6-211P, RNU6-212P, RNU6-213P, RNU6-214P, RNU6-218P, RNU6-219P, RNU6-21P, RNU6-220P, RNU6-221P, RNU6-223P, RNU6-224P, RNU6-225P, RNU6-226P, RNU6-227P, RNU6-228P, RNU6-229P, RNU6-22P, RNU6-230P, RNU6-231P,
RNU6-233P, RNU6-236P, RNU6-237P, RNU6-239P, RNU6-23P, RNU6-240P, RNU6-244P, RNU6-247P, RNU6-249P, RNU6-24P, RNU6-252P, RNU6-253P, RNU6-254P, RNU6-25P, RNU6-261P, RNU6-262P, RNU6-263P, RNU6-264P, RNU6-266P, RNU6-26P, RNU6-270P, RNU6-272P, RNU6-273P, RNU6-274P, RNU6-276P,
RNU6-278P, RNU6-280P, RNU6-282P, RNU6-284P, RNU6-285P, RNU6-287P, RNU6-288P, RNU6-28P, RNU6-293P, RNU6-295P, RNU6-296P, RNU6-298P, RNU6-299P, RNU6-300P, RNU6-301P, RNU6-302P, RNU6-304P, RNU6-30P, RNU6-312P, RNU6-317P, RNU6-318P, RNU6-319P, RNU6-31P, RNU6-320P, RNU6-321P,
RNU6-322P, RNU6-323P, RNU6-324P, RNU6-329P, RNU6-331P, RNU6-336P, RNU6-337P, RNU6-339P, RNU6-340P, RNU6-341P, RNU6-342P, RNU6-343P, RNU6-344P, RNU6-346P, RNU6-349P, RNU6-34P, RNU6-352P, RNU6-356P, RNU6-358P, RNU6-359P, RNU6-35P, RNU6-361P, RNU6-362P, RNU6-363P, RNU6-369P,
RNU6-371P, RNU6-374P, RNU6-375P, RNU6-377P, RNU6-378P, RNU6-379P, RNU6-380P, RNU6-381P, RNU6-383P, RNU6-384P, RNU6-387P, RNU6-389P, RNU6-391P, RNU6-392P, RNU6-395P, RNU6-398P, RNU6-399P, RNU6-39P, RNU6-3P, RNU6-400P, RNU6-402P, RNU6-403P, RNU6-405P, RNU6-406P, RNU6-407P,
RNU6-409P, RNU6-40P, RNU6-410P, RNU6-411P, RNU6-413P, RNU6-414P, RNU6-416P, RNU6-418P, RNU6-420P, RNU6-422P, RNU6-424P, RNU6-428P, RNU6-430P, RNU6-431P, RNU6-432P, RNU6-433P, RNU6-436P, RNU6-437P, RNU6-438P, RNU6-440P, RNU6-441P, RNU6-444P, RNU6-446P, RNU6-450P, RNU6-452P,
RNU6-454P, RNU6-45P, RNU6-460P, RNU6-461P, RNU6-462P, RNU6-466P, RNU6-467P, RNU6-470P, RNU6-471P, RNU6-474P, RNU6-475P, RNU6-478P, RNU6-479P, RNU6-47P, RNU6-481P, RNU6-482P, RNU6-483P, RNU6-484P, RNU6-486P, RNU6-487P, RNU6-490P, RNU6-491P, RNU6-492P, RNU6-494P, RNU6-497P,
RNU6-4P, RNU6-503P, RNU6-508P, RNU6-509P, RNU6-513P, RNU6-517P, RNU6-518P, RNU6-520P, RNU6-522P, RNU6-523P, RNU6-525P, RNU6-526P, RNU6-527P, RNU6-529P, RNU6-531P, RNU6-534P, RNU6-535P, RNU6-536P, RNU6-539P, RNU6-540P, RNU6-541P, RNU6-542P, RNU6-543P, RNU6-545P, RNU6-547P,
RNU6-548P, RNU6-550P, RNU6-553P, RNU6-557P, RNU6-558P, RNU6-559P, RNU6-560P, RNU6-563P, RNU6-565P, RNU6-566P, RNU6-570P, RNU6-573P, RNU6-574P, RNU6-575P, RNU6-576P, RNU6-577P, RNU6-578P, RNU6-579P, RNU6-57P, RNU6-581P, RNU6-583P, RNU6-587P, RNU6-588P, RNU6-590P, RNU6-592P,
RNU6-596P, RNU6-597P, RNU6-598P, RNU6-59P, RNU6-600P, RNU6-601P, RNU6-603P, RNU6-604P, RNU6-605P, RNU6-606P, RNU6-608P, RNU6-610P, RNU6-611P, RNU6-615P, RNU6-616P, RNU6-619P, RNU6-61P, RNU6-623P, RNU6-627P, RNU6-628P, RNU6-632P, RNU6-634P, RNU6-635P, RNU6-636P, RNU6-638P,
RNU6-639P, RNU6-63P, RNU6-640P, RNU6-642P, RNU6-643P, RNU6-644P, RNU6-646P, RNU6-647P, RNU6-64P, RNU6-652P, RNU6-653P, RNU6-654P, RNU6-656P, RNU6-657P, RNU6-658P, RNU6-660P, RNU6-661P, RNU6-662P, RNU6-664P, RNU6-665P, RNU6-668P, RNU6-669P, RNU6-670P, RNU6-672P, RNU6-675P,
RNU6-677P, RNU6-678P, RNU6-67P, RNU6-680P, RNU6-681P, RNU6-684P, RNU6-690P, RNU6-692P, RNU6-694P, RNU6-695P, RNU6-696P, RNU6-697P, RNU6-699P, RNU6-7, RNU6-702P, RNU6-706P, RNU6-708P, RNU6-709P, RNU6-70P, RNU6-710P, RNU6-713P, RNU6-714P, RNU6-715P, RNU6-717P, RNU6-718P,
RNU6-71P, RNU6-720P, RNU6-723P, RNU6-724P, RNU6-725P, RNU6-727P, RNU6-728P, RNU6-729P, RNU6-730P, RNU6-733P, RNU6-735P, RNU6-737P, RNU6-738P, RNU6-739P, RNU6-73P, RNU6-740P, RNU6-742P, RNU6-743P, RNU6-744P, RNU6-745P, RNU6-748P, RNU6-750P, RNU6-752P, RNU6-753P, RNU6-754P,
RNU6-755P, RNU6-759P, RNU6-75P, RNU6-762P, RNU6-766P, RNU6-767P, RNU6-768P, RNU6-771P, RNU6-775P, RNU6-777P, RNU6-778P, RNU6-77P, RNU6-780P, RNU6-781P, RNU6-782P, RNU6-783P, RNU6-784P, RNU6-786P, RNU6-789P, RNU6-78P, RNU6-792P, RNU6-793P, RNU6-794P, RNU6-795P, RNU6-797P,
RNU6-798P, RNU6-799P, RNU6-8, RNU6-804P, RNU6-805P, RNU6-806P, RNU6-808P, RNU6-809P, RNU6-80P, RNU6-810P, RNU6-811P, RNU6-813P, RNU6-815P, RNU6-818P, RNU6-821P, RNU6-823P, RNU6-826P, RNU6-833P, RNU6-834P, RNU6-836P, RNU6-838P, RNU6-841P, RNU6-842P, RNU6-847P, RNU6-849P,
RNU6-84P, RNU6-850P, RNU6-853P, RNU6-855P, RNU6-857P, RNU6-858P, RNU6-859P, RNU6-85P, RNU6-861P, RNU6-862P, RNU6-865P, RNU6-869P, RNU6-86P, RNU6-871P, RNU6-873P, RNU6-875P, RNU6-876P, RNU6-877P, RNU6-878P, RNU6-880P, RNU6-881P, RNU6-883P, RNU6-884P, RNU6-885P, RNU6-886P,
RNU6-887P, RNU6-88P, RNU6-893P, RNU6-894P, RNU6-895P, RNU6-897P, RNU6-898P, RNU6-89P, RNU6-9, RNU6-900P, RNU6-904P, RNU6-905P, RNU6-907P, RNU6-908P, RNU6-909P, RNU6-90P, RNU6-911P, RNU6-912P, RNU6-913P, RNU6-918P, RNU6-919P, RNU6-920P, RNU6-921P, RNU6-922P, RNU6-923P,
RNU6-925P, RNU6-926P, RNU6-927P, RNU6-928P, RNU6-929P, RNU6-92P, RNU6-930P, RNU6-931P, RNU6-933P, RNU6-935P, RNU6-937P, RNU6-938P, RNU6-940P, RNU6-942P, RNU6-943P, RNU6-944P, RNU6-945P, RNU6-948P, RNU6-94P, RNU6-950P, RNU6-951P, RNU6-952P, RNU6-955P, RNU6-956P, RNU6-957P,
RNU6-95P, RNU6-960P, RNU6-966P, RNU6-970P, RNU6-971P, RNU6-975P, RNU6-982P, RNU6-984P, RNU6-985P, RNU6-987P, RNU6-988P, RNU6-990P, RNU6-991P, RNU6-993P, RNU6-995P, RNU6-996P, RNU6-997P, RNU6-998P, RNU6-999P, RNU6ATAC, RNU6ATAC11P, RNU6ATAC12P, RNU6ATAC14P, RNU6ATAC16P, RNU6ATAC18P,
RNU6ATAC19P, RNU6ATAC24P, RNU6ATAC27P, RNU6ATAC28P, RNU6ATAC2P, RNU6ATAC30P, RNU6ATAC32P, RNU6ATAC36P, RNU6ATAC37P, RNU6ATAC42P, RNU6ATAC4P, RNU6ATAC6P, RNU6ATAC7P, RNU6ATAC8P, RNU6ATAC9P, RNU7-1, RNU7-102P, RNU7-103P, RNU7-104P, RNU7-105P, RNU7-107P, RNU7-10P, RNU7-110P, RNU7-113P, RNU7-116P,
RNU7-11P, RNU7-121P, RNU7-123P, RNU7-124P, RNU7-127P, RNU7-133P, RNU7-134P, RNU7-136P, RNU7-138P, RNU7-13P, RNU7-140P, RNU7-143P, RNU7-148P, RNU7-149P, RNU7-14P, RNU7-152P, RNU7-154P, RNU7-157P, RNU7-160P, RNU7-161P, RNU7-164P, RNU7-165P, RNU7-169P, RNU7-171P, RNU7-173P,
RNU7-175P, RNU7-181P, RNU7-182P, RNU7-183P, RNU7-187P, RNU7-18P, RNU7-190P, RNU7-192P, RNU7-194P, RNU7-195P, RNU7-196P, RNU7-19P, RNU7-200P, RNU7-20P, RNU7-21P, RNU7-23P, RNU7-25P, RNU7-26P, RNU7-27P, RNU7-2P, RNU7-30P, RNU7-35P, RNU7-3P, RNU7-40P, RNU7-45P,
RNU7-46P, RNU7-47P, RNU7-48P, RNU7-49P, RNU7-4P, RNU7-50P, RNU7-51P, RNU7-53P, RNU7-54P, RNU7-55P, RNU7-57P, RNU7-60P, RNU7-61P, RNU7-67P, RNU7-68P, RNU7-6P, RNU7-70P, RNU7-71P, RNU7-74P, RNU7-75P, RNU7-77P, RNU7-7P, RNU7-80P, RNU7-81P, RNU7-87P,
RNU7-88P, RNU7-93P, RNU7-94P, RNU7-95P, RNU7-97P, RNU7-99P, RNVU1-1, RNVU1-14, RNVU1-15, RNVU1-17, RNVU1-18, RNVU1-19, RNVU1-2, RNVU1-21, RNVU1-22, RNVU1-23, RNVU1-26, RNVU1-27, RNVU1-28, RNVU1-2A, RNVU1-3, RNVU1-31, RNVU1-32, RNVU1-33, RNVU1-34,
RNVU1-4, RNVU1-6, RNVU1-7, RNY1, RNY1P10, RNY1P11, RNY1P13, RNY1P14, RNY1P15, RNY1P16, RNY1P2, RNY1P3, RNY1P4, RNY1P6, RNY1P7, RNY1P8, RNY1P9, RNY3, RNY3P1, RNY3P10, RNY3P11, RNY3P15, RNY3P2, RNY4, RNY4P10,
RNY4P14, RNY4P18, RNY4P24, RNY4P25, RNY4P3, RNY4P30, RNY4P34, RNY4P36, RNY4P6, RNY4P7, RNY4P9, RO60, ROBO1, ROBO2, ROBO2P1, ROBO3, ROBO4, ROCK1, ROCK1P1, ROCK2, ROGDI, ROM1, ROMO1, ROPN1, ROPN1L,
ROR1, ROR1-AS1, ROR2, RORA, RORA-AS1, RORA-AS2, RORB, RORC, ROS1, ROSSALIND, RP1, RP1L1, RP2, RP9, RP9P, RPA1, RPA2, RPA3, RPA4, RPAIN, RPAP1, RPAP2, RPAP3, RPE, RPE65,
RPEL1, RPEP1, RPEP2, RPEP6, RPF1, RPF2, RPGR, RPGRIP1, RPGRIP1L, RPH3A, RPH3AL, RPH3AL-AS1, RPIA, RPL10, RPL10A, RPL10AP12, RPL10AP13, RPL10AP4, RPL10AP6, RPL10AP7, RPL10AP9, RPL10L, RPL10P1, RPL10P11, RPL10P13,
RPL10P15, RPL10P16, RPL10P17, RPL10P18, RPL10P2, RPL10P3, RPL10P4, RPL10P6, RPL10P7, RPL10P8, RPL10P9, RPL11, RPL11P1, RPL11P3, RPL11P4, RPL12, RPL12P10, RPL12P12, RPL12P24, RPL12P34, RPL12P36, RPL12P37, RPL12P40, RPL12P43, RPL12P46,
RPL12P5, RPL13, RPL13A, RPL13AP, RPL13AP12, RPL13AP13, RPL13AP14, RPL13AP16, RPL13AP17, RPL13AP18, RPL13AP19, RPL13AP2, RPL13AP20, RPL13AP21, RPL13AP22, RPL13AP3, RPL13AP5, RPL13AP6, RPL13P, RPL13P10, RPL13P11, RPL13P12, RPL13P2, RPL13P5, RPL13P8,
RPL14, RPL14P1, RPL14P2, RPL14P3, RPL14P4, RPL14P6, RPL15, RPL15P1, RPL15P11, RPL15P13, RPL15P16, RPL15P18, RPL15P4, RPL15P9, RPL17, RPL17-C18orf32, RPL17P1, RPL17P11, RPL17P14, RPL17P15, RPL17P16, RPL17P17, RPL17P18, RPL17P21, RPL17P22,
RPL17P24, RPL17P26, RPL17P27, RPL17P28, RPL17P3, RPL17P30, RPL17P31, RPL17P32, RPL17P33, RPL17P35, RPL17P36, RPL17P37, RPL17P38, RPL17P39, RPL17P4, RPL17P41, RPL17P47, RPL17P48, RPL17P5, RPL17P6, RPL17P7, RPL17P8, RPL18, RPL18A, RPL18AP1,
RPL18AP10, RPL18AP11, RPL18AP13, RPL18AP14, RPL18AP16, RPL18AP2, RPL18AP3, RPL18AP5, RPL18AP6, RPL18AP7, RPL18P1, RPL18P10, RPL18P11, RPL18P12, RPL18P2, RPL19, RPL19P13, RPL19P14, RPL19P15, RPL19P18, RPL19P19, RPL19P2, RPL19P21, RPL19P3, RPL19P4,
RPL19P7, RPL19P8, RPL19P9, RPL21, RPL21P1, RPL21P100, RPL21P102, RPL21P105, RPL21P106, RPL21P107, RPL21P109, RPL21P110, RPL21P117, RPL21P12, RPL21P120, RPL21P122, RPL21P123, RPL21P124, RPL21P125, RPL21P126, RPL21P127, RPL21P128, RPL21P129, RPL21P13, RPL21P130,
RPL21P137, RPL21P18, RPL21P19, RPL21P2, RPL21P24, RPL21P25, RPL21P26, RPL21P27, RPL21P29, RPL21P3, RPL21P31, RPL21P33, RPL21P34, RPL21P35, RPL21P36, RPL21P40, RPL21P42, RPL21P48, RPL21P49, RPL21P5, RPL21P50, RPL21P52, RPL21P54, RPL21P55, RPL21P56,
RPL21P57, RPL21P60, RPL21P61, RPL21P63, RPL21P64, RPL21P66, RPL21P67, RPL21P68, RPL21P69, RPL21P71, RPL21P72, RPL21P75, RPL21P76, RPL21P78, RPL21P8, RPL21P80, RPL21P86, RPL21P87, RPL21P88, RPL21P9, RPL21P90, RPL21P91, RPL21P99, RPL22, RPL22L1,
RPL22P16, RPL22P18, RPL22P19, RPL22P20, RPL22P3, RPL22P7, RPL23, RPL23A, RPL23AP11, RPL23AP12, RPL23AP15, RPL23AP16, RPL23AP18, RPL23AP20, RPL23AP21, RPL23AP22, RPL23AP27, RPL23AP28, RPL23AP29, RPL23AP33, RPL23AP36, RPL23AP37, RPL23AP39, RPL23AP40, RPL23AP41,
RPL23AP48, RPL23AP49, RPL23AP5, RPL23AP51, RPL23AP52, RPL23AP55, RPL23AP57, RPL23AP6, RPL23AP61, RPL23AP65, RPL23AP66, RPL23AP67, RPL23AP69, RPL23AP7, RPL23AP71, RPL23AP72, RPL23AP74, RPL23AP75, RPL23AP77, RPL23AP78, RPL23AP79, RPL23AP8, RPL23AP80, RPL23AP81, RPL23AP82,
RPL23AP85, RPL23AP89, RPL23AP91, RPL23AP94, RPL23P11, RPL23P3, RPL23P5, RPL23P7, RPL24, RPL24P2, RPL24P4, RPL24P5, RPL24P7, RPL26, RPL26L1, RPL26L1-AS1, RPL26P10, RPL26P11, RPL26P2, RPL26P23, RPL26P27, RPL26P28, RPL26P29, RPL26P3, RPL26P31,
RPL26P32, RPL26P33, RPL26P35, RPL26P4, RPL26P5, RPL26P6, RPL27, RPL27A, RPL27AP2, RPL27AP3, RPL27AP4, RPL27AP5, RPL27AP6, RPL27P1, RPL27P10, RPL27P12, RPL27P2, RPL27P3, RPL27P4, RPL27P7, RPL27P8, RPL27P9, RPL28, RPL28P2, RPL29,
RPL29P1, RPL29P2, RPL29P29, RPL29P34, RPL3, RPL30, RPL30P1, RPL30P10, RPL30P12, RPL30P3, RPL30P6, RPL30P9, RPL31, RPL31P10, RPL31P13, RPL31P14, RPL31P17, RPL31P19, RPL31P2, RPL31P20, RPL31P21, RPL31P22, RPL31P23, RPL31P25, RPL31P28,
RPL31P29, RPL31P31, RPL31P33, RPL31P34, RPL31P35, RPL31P37, RPL31P38, RPL31P4, RPL31P41, RPL31P43, RPL31P44, RPL31P46, RPL31P48, RPL31P49, RPL31P5, RPL31P50, RPL31P51, RPL31P52, RPL31P54, RPL31P55, RPL31P57, RPL31P58, RPL31P59, RPL31P61, RPL31P62,
RPL31P63, RPL31P7, RPL31P9, RPL32, RPL32P14, RPL32P18, RPL32P19, RPL32P22, RPL32P23, RPL32P24, RPL32P25, RPL32P27, RPL32P29, RPL32P3, RPL32P30, RPL32P32, RPL32P35, RPL32P37, RPL32P4, RPL34, RPL34-DT, RPL34P1, RPL34P10, RPL34P12, RPL34P13,
RPL34P17, RPL34P21, RPL34P24, RPL34P27, RPL34P3, RPL34P30, RPL34P31, RPL34P32, RPL34P35, RPL34P4, RPL34P5, RPL34P6, RPL34P7, RPL34P8, RPL35, RPL35A, RPL35AP, RPL35AP10, RPL35AP12, RPL35AP14, RPL35AP15, RPL35AP17, RPL35AP18, RPL35AP22, RPL35AP3,
RPL35AP30, RPL35AP4, RPL35AP6, RPL35P1, RPL35P10, RPL35P3, RPL35P5, RPL35P6, RPL35P9, RPL36, RPL36A, RPL36A-HNRNPH2, RPL36AL, RPL36AP11, RPL36AP17, RPL36AP26, RPL36AP27, RPL36AP34, RPL36AP37, RPL36AP38, RPL36AP45, RPL36AP46, RPL36AP47, RPL36AP48, RPL36AP54,
RPL36P1, RPL36P12, RPL36P17, RPL36P19, RPL36P20, RPL36P6, RPL36P7, RPL36P8, RPL37, RPL37A, RPL37A-DT, RPL37AP2, RPL37AP4, RPL37AP9, RPL37P12, RPL37P13, RPL37P14, RPL37P17, RPL37P18, RPL37P19, RPL37P21, RPL37P24, RPL37P5, RPL37P6, RPL37P9,
RPL38, RPL39, RPL39L, RPL39P16, RPL39P28, RPL3L, RPL3P11, RPL3P13, RPL3P2, RPL3P7, RPL4, RPL41, RPL41P2, RPL4P1, RPL4P2, RPL4P4, RPL4P5, RPL4P6, RPL5, RPL5P10, RPL5P11, RPL5P12, RPL5P14, RPL5P18, RPL5P21,
RPL5P22, RPL5P23, RPL5P24, RPL5P25, RPL5P28, RPL5P3, RPL5P30, RPL5P32, RPL5P33, RPL5P34, RPL5P6, RPL5P8, RPL6, RPL6P10, RPL6P12, RPL6P14, RPL6P17, RPL6P19, RPL6P2, RPL6P23, RPL6P24, RPL6P25, RPL6P28, RPL6P29, RPL6P3,
RPL6P31, RPL6P4, RPL6P5, RPL6P7, RPL7, RPL7A, RPL7AP10, RPL7AP11, RPL7AP12, RPL7AP14, RPL7AP15, RPL7AP20, RPL7AP22, RPL7AP24, RPL7AP25, RPL7AP29, RPL7AP3, RPL7AP30, RPL7AP31, RPL7AP33, RPL7AP37, RPL7AP38, RPL7AP39, RPL7AP4, RPL7AP40,
RPL7AP41, RPL7AP42, RPL7AP43, RPL7AP44, RPL7AP47, RPL7AP50, RPL7AP52, RPL7AP54, RPL7AP57, RPL7AP58, RPL7AP6, RPL7AP60, RPL7AP66, RPL7AP69, RPL7AP70, RPL7AP72, RPL7AP73, RPL7AP74, RPL7AP77, RPL7AP78, RPL7AP79, RPL7AP8, RPL7AP81, RPL7AP82, RPL7AP9,
RPL7L1, RPL7L1P16, RPL7L1P2, RPL7L1P21, RPL7L1P8, RPL7P10, RPL7P12, RPL7P16, RPL7P17, RPL7P24, RPL7P25, RPL7P27, RPL7P29, RPL7P3, RPL7P30, RPL7P35, RPL7P36, RPL7P37, RPL7P39, RPL7P4, RPL7P44, RPL7P45, RPL7P47, RPL7P48, RPL7P49,
RPL7P5, RPL7P50, RPL7P52, RPL7P60, RPL7P7, RPL7P9, RPL8, RPL8P2, RPL8P3, RPL8P4, RPL8P5, RPL9, RPL9P10, RPL9P11, RPL9P12, RPL9P13, RPL9P15, RPL9P17, RPL9P2, RPL9P20, RPL9P24, RPL9P25, RPL9P26, RPL9P28, RPL9P3,
RPL9P30, RPL9P32, RPL9P33, RPL9P6, RPLP0, RPLP0P12, RPLP0P2, RPLP0P4, RPLP0P6, RPLP0P8, RPLP1, RPLP1P9, RPLP2, RPLP2P4, RPN1, RPN2, RPP14, RPP21, RPP25, RPP25L, RPP30, RPP38, RPP38-DT, RPP40, RPPH1,
RPPH1-2P, RPRD1A, RPRD1B, RPRD2, RPRM, RPRML, RPS10, RPS10-NUDT3, RPS10P10, RPS10P12, RPS10P13, RPS10P15, RPS10P2, RPS10P21, RPS10P27, RPS10P3, RPS10P31, RPS10P4, RPS10P5, RPS10P8, RPS10P9, RPS11, RPS11P5, RPS12, RPS12P10,
RPS12P12, RPS12P13, RPS12P15, RPS12P17, RPS12P18, RPS12P2, RPS12P24, RPS12P25, RPS12P28, RPS12P31, RPS12P5, RPS12P6, RPS12P7, RPS12P9, RPS13, RPS13P1, RPS13P3, RPS13P4, RPS13P6, RPS13P7, RPS13P8, RPS14, RPS14P1, RPS14P10, RPS14P6,
RPS15, RPS15A, RPS15AP1, RPS15AP11, RPS15AP13, RPS15AP16, RPS15AP19, RPS15AP25, RPS15AP26, RPS15AP29, RPS15AP32, RPS15AP34, RPS15AP36, RPS15AP6, RPS15P1, RPS15P2, RPS15P5, RPS15P6, RPS15P8, RPS15P9, RPS16, RPS16P1, RPS16P2, RPS16P4, RPS16P6,
RPS16P7, RPS16P8, RPS17, RPS17P11, RPS17P12, RPS17P13, RPS17P15, RPS17P2, RPS17P3, RPS17P6, RPS17P7, RPS18, RPS18P10, RPS18P11, RPS18P12, RPS18P13, RPS18P14, RPS18P2, RPS18P3, RPS18P5, RPS18P6, RPS19, RPS19BP1, RPS19P1, RPS19P2,
RPS19P5, RPS19P6, RPS19P7, RPS2, RPS20, RPS20P20, RPS20P25, RPS20P28, RPS20P29, RPS20P30, RPS20P31, RPS20P33, RPS21, RPS21-DT, RPS21P1, RPS21P5, RPS21P6, RPS21P7, RPS23, RPS23P2, RPS23P3, RPS23P5, RPS23P8, RPS24, RPS24P10,
RPS24P12, RPS24P17, RPS24P5, RPS24P6, RPS25, RPS25P10, RPS25P3, RPS25P7, RPS26, RPS26P12, RPS26P19, RPS26P21, RPS26P22, RPS26P24, RPS26P30, RPS26P4, RPS26P45, RPS26P48, RPS26P59, RPS27, RPS27A, RPS27AP12, RPS27AP16, RPS27AP18, RPS27AP19,
RPS27AP4, RPS27AP5, RPS27AP6, RPS27AP9, RPS27L, RPS27P1, RPS27P16, RPS27P26, RPS27P28, RPS27P30, RPS27P5, RPS28, RPS28P5, RPS29, RPS29P10, RPS29P14, RPS29P22, RPS29P24, RPS29P25, RPS29P26, RPS29P27, RPS29P33, RPS2P10, RPS2P13, RPS2P15,
RPS2P16, RPS2P19, RPS2P23, RPS2P28, RPS2P29, RPS2P3, RPS2P31, RPS2P33, RPS2P34, RPS2P35, RPS2P36, RPS2P37, RPS2P39, RPS2P40, RPS2P42, RPS2P45, RPS2P46, RPS2P48, RPS2P5, RPS2P51, RPS2P52, RPS2P53, RPS2P54, RPS2P57, RPS2P6,
RPS2P7, RPS2P8, RPS3, RPS3A, RPS3AP18, RPS3AP19, RPS3AP20, RPS3AP21, RPS3AP22, RPS3AP24, RPS3AP25, RPS3AP26, RPS3AP28, RPS3AP29, RPS3AP3, RPS3AP32, RPS3AP34, RPS3AP36, RPS3AP38, RPS3AP44, RPS3AP49, RPS3AP5, RPS3AP52, RPS3AP6, RPS3AP7,
RPS3P1, RPS3P2, RPS3P3, RPS3P4, RPS3P5, RPS3P6, RPS3P7, RPS4X, RPS4XP10, RPS4XP12, RPS4XP15, RPS4XP16, RPS4XP18, RPS4XP2, RPS4XP20, RPS4XP21, RPS4XP22, RPS4XP4, RPS4XP5, RPS4XP6, RPS4Y1, RPS5, RPS5P2, RPS5P3, RPS5P4,
RPS5P5, RPS5P6, RPS6, RPS6KA1, RPS6KA2, RPS6KA2-IT1, RPS6KA3, RPS6KA4, RPS6KA5, RPS6KA6, RPS6KB1, RPS6KB2, RPS6KC1, RPS6KL1, RPS6P10, RPS6P11, RPS6P15, RPS6P16, RPS6P17, RPS6P22, RPS6P23, RPS6P24, RPS6P3, RPS6P9, RPS7,
RPS7P1, RPS7P10, RPS7P11, RPS7P12, RPS7P3, RPS7P4, RPS7P7, RPS7P8, RPS7P9, RPS8, RPS8P3, RPS8P7, RPS8P8, RPS8P9, RPS9, RPS9P2, RPS9P3, RPSA, RPSAP13, RPSAP17, RPSAP18, RPSAP21, RPSAP22, RPSAP23, RPSAP24,
RPSAP25, RPSAP27, RPSAP28, RPSAP29, RPSAP31, RPSAP33, RPSAP36, RPSAP38, RPSAP39, RPSAP4, RPSAP42, RPSAP43, RPSAP46, RPSAP47, RPSAP48, RPSAP49, RPSAP5, RPSAP51, RPSAP52, RPSAP59, RPSAP6, RPSAP62, RPSAP64, RPSAP65, RPSAP70,
RPSAP71, RPSAP74, RPTN, RPTOR, RPUSD1, RPUSD2, RPUSD3, RPUSD4, RRAD, RRAGA, RRAGAP1, RRAGB, RRAGC, RRAGC-DT, RRAGD, RRAS, RRAS2, RRBP1, RREB1, RRH, RRM1, RRM2, RRM2B, RRM2P2, RRN3,
RRN3P1, RRN3P3, RRP1, RRP12, RRP15, RRP1B, RRP36, RRP7A, RRP7BP, RRP8, RRP9, RRS1, RRS1-DT, RS1, RSAD1, RSAD2, RSBN1, RSBN1L, RSF1, RSKR, RSL1D1, RSL24D1, RSPH1, RSPH1-DT, RSPH10B2,
RSPH14, RSPH3, RSPH4A, RSPH6A, RSPH9, RSPO1, RSPO2, RSPO3, RSPO4, RSPRY1, RSRC1, RSRC2, RSRP1, RSU1, RTBDN, RTBDN-AS1, RTCA, RTCB, RTEL1, RTEL1-TNFRSF6B, RTEL1P1, RTF1, RTF2, RTKN, RTKN2,
RTL1, RTL10, RTL5, RTL6, RTL8A, RTL8B, RTL8C, RTL9, RTN1, RTN2, RTN3, RTN4, RTN4IP1, RTN4IP1P1, RTN4R, RTN4RL1, RTN4RL1-AS1, RTN4RL2, RTP1, RTP2, RTP3, RTP4, RTP5, RTRAF, RTTN,
RUBCN, RUBCNL, RUFY1, RUFY1-AS1, RUFY2, RUFY3, RUFY4, RUMY1, RUMY2, RUNDC1, RUNDC3A, RUNDC3B, RUNX1T1, RUNX2, RUNX3, RUSC1, RUSC1-AS1, RUSC2, RUSF1, RUSF1-DT, RUVBL1, RUVBL1-AS1, RUVBL2, RWDD1, RWDD2A,
RWDD2B, RWDD3, RWDD3-DT, RWDD4, RXFP1, RXFP2, RXFP3, RXFP4, RXRA, RXRB, RXRG, RXYLT1, RXYLT1-AS1, RYK, RYR1, RYR2, RYR3, RYR3-DT, S100A1, S100A10, S100A11, S100A12, S100A13, S100A14, S100A15A,
S100A16, S100A2, S100A3, S100A4, S100A5, S100A6, S100A7, S100A7A, S100A7P1, S100A8, S100A9, S100B, S100G, S100P, S100PBP, S100Z, S1PR1, S1PR2, S1PR3, S1PR4, S1PR5, SAA1, SAA3P, SAAL1, SAC3D1,
SACK1A, SACK1A-AS1, SACK1B, SACK1C, SACK1D, SACK1E, SACK1F, SACK1G, SACK1H, SACM1L, SACS, SACS-AS1, SAE1, SAFB, SAFB2, SAG, SAGE1, SAILR, SALL1, SALL2, SALL3, SALL4, SALL4P1, SALL4P3, SALL4P4,
SALL4P5, SALRNA2, SAMD10, SAMD11, SAMD12, SAMD13, SAMD14, SAMD15, SAMD3, SAMD4A, SAMD4B, SAMD5, SAMD7, SAMD8, SAMD9, SAMD9L, SAMHD1, SAMM50, SAMM50P1, SAMMSON, SAMSN1, SAMSN1-AS1, SAMTOR, SANBR, SAP130,
SAP18, SAP18P1, SAP25, SAP30, SAP30-DT, SAP30BP, SAP30BP-AS1, SAP30L, SAP30L-AS1, SAPCD1, SAPCD2, SAPCD2P2, SAPCD2P4, SAR1A, SAR1B, SARAF, SARDH, SARM1, SARNP, SARS1, SARS2, SART1, SART3, SASH1, SASH3,
SASS6, SAT1, SAT1-DT, SAT2, SATB1, SATB2, SATB2-AS1, SATL1, SAV1, SAXO1, SAXO2, SAXO3, SAXO4, SAXO5, SAXO6, SAYSD1, SBDS, SBDSP1, SBF1, SBF1P1, SBF1P2, SBF2, SBF2-AS1, SBK1, SBK2,
SBK3, SBNO1, SBNO1-AS1, SBNO2, SBSPON, SC5D, SCAANT1, SCAF1, SCAF11, SCAF4, SCAF8, SCAI, SCAMP1, SCAMP1-AS1, SCAMP2, SCAMP3, SCAMP4, SCAMP5, SCAND1, SCAND3, SCAND3-AS1, SCAP, SCAPER, SCARA3, SCARA5
